microRNA set: USP3-AS1
Species: Homo sapiens
Database: miEAA, NPInter mature

microRNAs (23):
hsa-miR-142-3p, hsa-miR-149-3p, hsa-miR-151a-3p, hsa-miR-181b-3p, hsa-miR-199a-5p, hsa-miR-199b-5p, hsa-miR-25-3p, hsa-miR-29a-5p, hsa-miR-29b-2-5p, hsa-miR-3064-3p, hsa-miR-3184-3p, hsa-miR-326, hsa-miR-330-3p, hsa-miR-339-5p, hsa-miR-363-5p, hsa-miR-367-3p, hsa-miR-378f, hsa-miR-382-5p, hsa-miR-488-3p, hsa-miR-5590-3p, hsa-miR-6504-3p, hsa-miR-92a-1-5p, hsa-miR-92b-3p
